Organism: Homo sapiens
Source: miEAA, miRTarBase mature

microRNAs (1):
- hsa-miR-221-3p

microRNA set: CENPT
